Organism: Homo sapiens
Source: Harmonizome dataset CTD Gene-Disease Associations
Set type: disease
Association: gene-disease associations by manual literature curation
Measurement: association by literature curation

Genes (1645):
CFB, PPP3CA, IL9R, CHRNA7, FOS, IL1A, IL1B, IL10, SOD2, CLEC4E, MIR183, HSPA1A, ASTN1, TNF, CEBPB, GABRB3, IL13RA2, EPO, CHRM2, MMP9, JUN, MIR132, PARP1, TICAM2, GABRG3,
SERPINC1, TRAF4, GRM8, FGF2, VEGFA, IL18R1, BDNF, PTGS2, MPO, TNFSF12, TNFSF10, APEX1, IL17RD, CCL2, CD14, NPPB, TNFRSF13B, TNFRSF13C, ALB, LY86, CES1, UCP2, IL12RB2, IRF1, TNFRSF14,
TNFRSF1A, IL31RA, IL6, IL7, IL2, TLR2, TLR1, TLR4, TLR9, IFNL3, S100B, PGLYRP1, IL1R1, LSG1, ASIC1, CSF3, CXCL10, CASP3, BAX, BCL2, MAPK1, NOS2, MAPK3, CAT, RELA,
EGR1, HMOX1, AKT1, CASP9, ICAM1, TH, GSK3B, NFKBIA, GFAP, DRD2, SNCA, JUNB, IFNG, MAPK8, TP53, TGFB1, NFE2L2, HSPA5, APP, SOD1, NOS3, NFKB1, EDN1, CYP3A4, TAC1,
NOS1, MAPT, IGF1, AGT, CCND1, STAT3, NPPA, CDKN1A, CREB1, PRKCA, NPY, DRD1, EGFR, PENK, GRIN2B, PPARG, MYC, POMC, FAS, GRIN1, GABRA1, GABRG2, PLAT, BCL2L1, DDIT3,
TFRC, FOSB, PRL, CRH, CASP8, CTNNB1, CDK2, DUSP1, VCAM1, NGF, GAD1, BAD, GSTP1, GRIN2A, CDKN1B, HIF1A, FASLG, ERN1, RAC1, SREBF1, LEP, TIMP1, CXCL8, LHB, CALR,
BNIP3, REN, GJA1, RGS2, CCL5, ABCB1, IL4, COL1A1, ADIPOQ, GAP43, CASP12, FN1, GRIA2, CDH1, PCNA, EDNRB, GCLC, INS, GPX1, NR3C1, KLF4, ADORA2A, MAPK9, XDH, MMP2,
NR4A1, PRKCE, XBP1, PRKCB, CXCL1, THBS1, RB1, ATF4, SPP1, IDI1, MAPK14, SCARB1, GSTM1, CD44, DDIT4, FABP4, PDYN, SLC6A3, CTSD, CCN2, AIFM1, AVP, GAPDH, STAT1, NEFH,
CRYAB, SGK1, CYP1A2, FOXO1, GSR, SLC1A1, ARC, GLUL, MTOR, CITED2, CSF2, CDK5, ATF6, CAV1, GDNF, FASN, LPL, SERPINE1, GCH1, MKI67, CYP2E1, PDIA3, CTSL, UCHL1, ITGAM,
ACTA2, EGR2, ACHE, TGFB2, CCNA2, BAK1, VIM, EIF4EBP1, MAOA, CHAT, RGS4, PDGFRB, CYP1A1, MT2A, SMAD2, SLC1A2, CYCS, PPARGC1A, CD40, ATF3, GABRB2, ALDH1A1, GNAI2, LDLR, BIRC5,
CASP7, TNFRSF11B, SRC, FYN, NRP1, CDK4, ADM, HSPB1, HOMER1, CDH2, FOSL2, CDKN1C, PPP1R1B, ABCC1, MBP, IER3, CD36, HSP90AA1, CYP11A1, CCNB1, CP, EGR3, CLU, GADD45G, IGFBP5,
HRAS, CXCL2, NDRG1, CEBPA, GRM1, MT1A, PPARA, PER1, LBP, ANXA3, XIAP, CYP27A1, SIRT1, BIRC3, STAR, HDAC1, CKB, GABRA4, CTSB, HMGCS1, SP1, IL2RA, CALB1, ACTB, STIP1,
GRIA1, NTS, ITPR1, TF, CYBA, NAMPT, MSMO1, APOB, MMP3, CD68, CYP17A1, FOSL1, MEF2A, IL18, ABCC2, NR1I2, NR2F2, PRLR, TXNIP, FLT1, CYP2B6, TPM1, HMGCR, CAMK2A, F2,
CDC42, GPX3, CEACAM1, MCL1, JAK1, HSP90B1, KLF6, RET, SDC2, RAF1, ACO2, IGFBP3, HSPD1, TPI1, ODC1, COMT, PVALB, MMP13, SLC11A2, CXCR4, F3, TPD52L1, CAMK4, HSF1, IL12A,
HSD11B1, TRIB3, CALCA, IGFBP1, HGF, TUBA4A, ID2, MAOB, S100A8, FSHB, TRAF2, GPT, CALB2, MAP2K1, ITGB1, SLC2A1, UBC, APAF1, RHOA, HSPA8, IGF1R, LMCD1, ACE, TIMP2, GAL,
KNG1, JAK2, ASS1, PRKCZ, DUSP6, SULT1A1, G6PD, EIF2S1, EIF2AK3, ABCC3, APOE, TXN, ASNS, ALDH2, INSR, PRKCD, GEM, C1QA, TSC22D1, CD86, CASP1, GCLM, ANXA1, MGST1, EZR,
HMGCS2, GSTA4, ABCB11, CALM1, SOD3, HSPA1B, FDFT1, CYP2C8, MARCKS, GPD2, RASD1, KDR, GRIK2, CNR1, ADIPOR2, INHA, ATP5F1B, UBB, PTGES, JUND, PPARD, TRH, MYH7, ENO1, DDC,
NQO1, TNC, TGFBR2, BTG2, GSTM3, KLF9, TNFSF11, RND3, CCNE1, S100A6, NREP, NRF1, NTRK2, KPNA2, BID, PTGS1, GSN, ANXA2, EGF, CCL3, DRD3, H2AX, GDF15, CTSH, CYBB,
GAD2, HINT1, SCD, IFRD1, ARG2, SDC4, UBE2C, CXCL12, FBXO32, PDIA4, SLC7A11, HPGD, ESR1, ID1, SLC40A1, HSPE1, RRM2, IL12B, SNAI2, CD151, STC2, CCND3, GRM5, ITGB2, BGLAP,
UBE2D3, KCNH2, ACAA2, ALDOC, CASP4, PPP1R15A, NR4A2, GNAS, ABCG1, IL1RN, LCK, SLC39A8, CTH, PTK2B, ALAD, BMP4, ACO1, LDHB, ABCG2, ABCA1, PDK4, PRDX2, SERPINH1, HADH, NCF1,
SERPINE2, NUPR1, PMP22, TGFBR3, SPARC, S100A9, MAP2K6, GSTM2, EDNRA, LYN, CCND2, MAP3K5, PRKCG, DPP4, PLD1, SPTAN1, CASP2, CRP, LEPR, CEBPD, EGLN3, RASGRF1, CYP19A1, VCAN, TNFAIP3,
LDHA, CASP6, ACLY, DLG4, WNT4, RSPO3, CA2, LAMB1, PCDH7, NEFL, ENC1, SLC9A1, PTEN, SMAD3, SLC6A4, ENPP2, PDE4B, LIF, TXNRD1, ARHGAP5, PLIN2, COL1A2, TGFA, CHUK, PRKACA,
ATF2, CDC6, EIF5, ACP5, GBP2, MGP, LDLRAD4, TGM2, BCHE, NOX4, GH1, SLC1A3, OLFML3, ARL4C, CFLAR, FDPS, GPAM, TUBB3, ANGPTL4, PPL, ZFP36, MAP1LC3B, CCNB2, NQO2, TFAM,
GABRD, CD27, COQ8A, INHBA, CYB5A, ACSL5, EMP1, FADS1, COL3A1, NRG1, OXT, SLC2A3, BDKRB2, INSIG1, SLC2A4, IRAK1, CPS1, TAGLN, TK1, TAT, SMAD1, CLIC4, PRKN, SLC18A2, IGFBP4,
VDR, ITGA1, HOPX, LBH, ALPL, GABRB1, BMP2, SELE, AREG, TNFRSF11A, SQLE, THBD, CKS2, IRS2, IKBKB, TNFSF9, BACE1, ECM1, LTBR, SIGMAR1, TGFBR1, CLDN1, CD3E, PRKX, HSD17B7,
TEK, PRNP, PDGFA, EEF1A1, PHGDH, GSTO1, SLC22A2, ADCY5, DMAC2L, BLNK, GUSB, CGA, NOL3, VIP, SELP, LCN2, PDK1, BAG3, CX3CL1, RELN, TFPI, RORC, PPP3R1, NFATC3, BRCA2,
NR3C2, THY1, PARK7, HNRNPA2B1, HSPA9, CXCL9, TRIM25, HNF1B, BCAT1, COL6A3, GUCY1A1, ATP2A2, PMAIP1, NR1I3, FADD, PMEPA1, CA12, HNRNPDL, ENO3, PLA2G4A, RCAN1, PHB1, KIF20A, DHCR24, CHRNA4,
CYP2C19, RNF145, BIK, VASP, E2F3, PKM, CDKN3, CXCL5, TSPO, LEF1, GHR, ATP1A1, THRSP, GSK3A, DLG1, SPSB1, HTRA2, RPS6KB1, ART3, COBL, IGFBP2, WNT5A, ALCAM, MYH6, PTK2,
GADD45A, ID3, NPY1R, EIF1, C1QB, TNFRSF10B, HSD3B2, JCHAIN, ZEB1, RGS16, SDC1, PTX3, HELLS, TGIF1, ANXA5, CREM, BHLHE40, CCNL1, ORM1, G0S2, SLC27A2, NT5E, NES, RACGAP1, IRF7,
ACTA1, MLLT3, PLAU, ACSL1, SPON1, PDLIM1, SFPQ, DNAJB9, NR1H3, RBM24, SP7, IRS1, RETN, COL18A1, ACAT2, FKBP4, LGALS1, SLC10A1, CD8A, LAMC1, SLCO2A1, CACNA1I, MDM2, SLC12A2, ALOX5,
FCGRT, PDK2, RAMP1, GFRA1, ACOX1, AURKA, DIO2, VWF, RRM1, NFKB2, CBR3, NEFM, LITAF, CDK1, TRPV1, ADRB2, CSRP3, TUBB2B, CCR5, FAM171B, CPM, UGCG, RHOB, CD24, CDH11,
CALD1, ADCYAP1, MAP2, IBSP, NFATC4, POR, SLC16A1, HERPUD1, IL15RA, FKBP5, MAP1B, GRB10, ADK, PLA2G2A, KLF5, MMP7, ADAMTS1, MAP3K12, NPL, NCALD, GAS2, PDIA6, CCK, CAMK2D, TOB1,
AKR1D1, PCK1, CALCRL, SLC22A7, NDUFA5, GJB2, NAB1, FAM107A, KLHL23, SYBU, GUCY1B1, DEPP1, FBLN1, HSPA2, PLPP3, SLC20A1, TFF1, PLAUR, E2F1, ACAN, INA, SMOC2, PNPLA8, NR1D1, COX7A2L,
SOCS2, IL1R2, NCOA3, GSTA2, CHEK1, CREBBP, CENPU, C2, NFIL3, PSMB9, BDKRB1, PKLR, GRN, PER2, ATM, KCTD12, SOS1, APOA1, TOP2A, IL5, ADAM17, PSMC5, GNRH1, MCM4, NCF2,
CSF1, CCL20, C3, CD38, PRKAA1, LTF, MT3, GALE, ACOT7, KCND2, PDGFB, DCN, HSD17B4, SLC7A5, ITGA2, ARG1, HSPH1, ID4, FMO3, SYT4, ITGB3, ENO2, RUNX2, GLB1, TNFSF4,
PKP2, MXD1, NEDD4L, S1PR1, SLC1A4, KRT19, FABP5, SQSTM1, TIMP3, STMN1, COL6A1, HMOX2, MUC1, PELI1, PARM1, STRIP2, SLC6A1, MTF2, VLDLR, MIR369, ACACB, HSD11B2, RNASE4, MMD, SULT1C2,
SLC22A5, NABP1, NFE2L1, RARA, BBC3, ABAT, CSF1R, MMP10, KLHL24, TGFB3, B3GNT5, HAPLN1, ABHD11, CAMKK2, PRIM2, PNOC, CARTPT, MAT2A, OPRK1, PLK2, AGTR2, S100A4, ANPEP, SERPINB9, SERPINA6,
RASGRP1, SLC10A2, FSCN1, CD4, COL7A1, GABRE, MAP1A, SLC66A3, MRPL18, WWC1, HNF4A, GADD45B, ITGAV, LAMC2, BTG1, BCL2L11, BECN1, HMGB2, BIRC2, UROS, RPA2, ST3GAL1, SLC1A5, GNG2, HSPA4,
ALDOA, PRKAR2B, GCNT2, MKNK2, SYNE1, SOX18, RBBP6, VEGFD, SYP, RORA, CKM, CCN1, PDGFRA, OCLN, IGF2, KRT8, ITGA5, CCNA1, MTHFD2, ACSL3, CDCA7, CRISPLD2, PLA1A, OTC, B2M,
RPS6KA5, ETFB, PLLP, INPP4B, ADNP, WAS, TOMM70, ZCCHC7, DEPTOR, MYH14, APOBEC1, RXRA, STAT5A, FOLR1, GATA6, MCM2, GPC1, STAT5B, ANKRD37, PIK3R3, KLF2, DHRS3, HOMER2, COL13A1, STX1A,
ACADM, SLC22A1, FBN1, CTSK, BMP7, FZD2, ARL6IP5, KCNJ8, SRGN, CHRM1, A2M, GOT1, GPX4, OPRM1, SESN1, PPP2R3C, SLC17A7, GRIK5, COL12A1, RAMP2, PRODH, BSG, RYR1, CHORDC1, TOB2,
GPRC5C, NELL2, TNFRSF12A, AURKB, DNAJB1, FMO1, TCF4, CHAC1, SOX4, CFL1, IFIT1, SOCS3, GSTA3, MMP14, LOXL1, FAH, TUBB, HSPB8, DGAT2, ELK1, LRRC32, ARIH1, REV1, AQP1, GABPA,
CNN2, SATB1, LIPC, EPOR, AXIN2, GOT2, BAMBI, ATP6V1A, PACC1, RAB26, BCL6, S100A10, NME1, TIPARP, ATP5F1C, SLC17A6, RASA3, EIF2B4, PSMB2, USP18, ROCK2, SLC4A4, PCP4, CYP46A1, PTPN6,
JDP2, SULT1E1, CD83, MAP3K1, PLCB1, MMP1, PPIF, HSD17B10, SMC2, NTF3, SELENBP1, UCP1, SLC2A2, TMED5, JAM2, ZMYND8, LPCAT3, EPHA4, CHCHD10, PKIA, DRAM1, WFS1, TUBA1A, EPHX1, CD9,
CAPN2, THRB, ADORA1, SLC3A2, FKBP11, DRD4, PTGIS, MGMT, TJP1, LOX, TMPO, PON1, ERBB3, COL5A3, IFI44L, PDLIM3, NFE2L3, LGALS3BP, ACKR3, TCF19, PLK4, G6PC1, NR4A3, DUSP5, HAND2,
ORM2, CCKBR, SFRP1, IL33R, MT1G, TNS1, TGDS, SLC9A3, PITX2, BCAT2, DEFB1, AHR, DCLK1, GNB1, PRKAA2, LUM, PDZK1, SLC16A3, TMEM97, TFF3, HBEGF, SESN2, ENTPD1, OMD, PPP1R2,
ROCK1, SFRP2, PAWR, COL5A2, HADHB, ACTG2, POLA1, TNFRSF19, MYH10, ADORA2B, RBP1, IL6ST, IDH1, PIGC, HLA-A, CYP2A6, ECH1, CRABP2, UBE2I, FOXA2, HNF1A, HTR3A, SERPINB1, NCOA7, LYZ,
BMI1, MYD88, PTP4A1, CDKN2C, CAMK2B, ANGPT1, CYP2C9, SLC5A5, CYP51A1, SLC4A7, GALM, PLP1, GNAO1, TARS1, COX7B, S1PR3, EBP, ACADL, GRIN2C, TUBB2A, ATP1B1, FABP3, MCM5, SCD5, MET,
COL5A1, CDC20, PAPSS2, DNAJA1, BUB1B, TFPI2, DUSP10, SLC6A6, PIM1, GPX2, COCH, ATP1A3, PGR, ANGPTL2, MYL1, PIGR, ATP6V1B2, GABARAPL1, MGLL, GUCA1A, TMEM63A, TMEM106C, RND1, PTMA, ADRB1,
SERPINB2, HILPDA, WDHD1, TANK, CHGA, ATXN3, BCL3, GRIA3, COL11A1, TNNI3, ACACA, CD28, CDC25B, NSF, GCK, TYMS, NR5A2, IL4R, UBE2D2, ACTR3, ERP27, NARF, NAAA, PRR16, STK24,
FTH1, FABP1, DIABLO, CDCA8, RPL6, DDAH1, EIF5A, ARHGDIA, SLC25A37, GSTA1, COX6A2, RPL5, CDK5R1, CX3CR1, RRAS, NPPC, CYP24A1, EHHADH, PHLDA2, MAP3K8, ATF5, FGB, CD80, CYP3A5, PITPNB,
NDUFB5, GPR88, ARRB1, DPYSL3, UBE2B, HEPH, NPR1, CYC1, SIAH2, GRINA, PLCE1, TRIB2, LMO7, YWHAE, SLCO2B1, GPD1, DBP, MDH1, SHC1, ELOVL6, SRXN1, REL, FGF21, ECT2, IFIT3,
ECI1, INMT, RGCC, ADCY7, RECK, ATP5PD, LRRFIP1, OLFM1, HPCAL1, KLF15, GBP1, UBA1, ABI2, LIN7B, EMCN, PHTF1, NDUFB4, SLCO4C1, RIPOR2, NIN, CISH, VNN1, PDE5A, EZH2, NDUFV2,
CDKN2D, ABCC9, ATP5PO, RAPGEF4, RBBP8, FTL, AQP4, LSS, VCL, NDRG2, DUSP4, DHCR7, ARL1, RNF138, CLSTN1, DENND2B, EBPL, CHN1, CENPW, NEB, GRHL1, TNNC2, MEF2C, SLC6A2, SLC2A5,
TUBA1B, UQCRC2, PSMB6, ALDH18A1, AK3, ENG, ST13, FCGR2A, LMNA, ME1, APOC3, CAPN1, TAP1, COL6A2, AGO2, FADS3, PTPRK, CADM1, CYP1B1, DCX, ATP5F1A, ALOX5AP, EEF2, HSP90AB1, GLS,
PLCD4, NFKBIZ, ITM2C, PURB, LARP1B, NDUFB3, GNG12, ASPM, GYG1, DDX3Y, DOK4, PCSK6, PDHB, ATRX, CACNA2D1, GK, AOX1, ERBB4, THBS2, CDKN2A, CFD, SLC38A2, PON2, GATA4, F5,
CYP2D6, NRIP3, ARPP21, STAMBPL1, F2R, MID1, GYPC, TM6SF1, CAPN6, CALM2, HSD17B6, ANK3, H2BC21, IRAK2, TM4SF1, SST, PBK, GLRX, CCNE2, CD74, FCGR2B, ERRFI1, ERO1A, RFC5, BCL10,
NID1, SHMT2, SLC39A10, DBN1, LIPA, NEDD9, EPRS1, GABRP, EZH1, ACIN1, TNK2, CREB3L3, JADE1, PTGDS, CPT2, EFNA1, EIF2A, GAST, GLDC, CHI3L1, SLC13A3, H19, CACNA1C, APLN, ABCB4,
KRAS, FOXO3, CHRNB2, NR1H4, ABCC6, WEE1, BOK, ADAM12, ACTN2, GPAT3, MRC1, GABRA5, SLC30A2, RETSAT, RERG, PDPK1, SIVA1, DHFR, SMAD7, LMNB1, PFKFB3, CPT1A, COX5A, DCXR, ENTPD5,
PFKL, PYGM, TRAF6, CNN3, PAK1, BLM, RAN, CENPF, RAD50, PECAM1, CCL7, GABRA6, GALR2, NOVA1, CA4, KCND3, CHSY1, MANEA, LIMK2, UAP1, AGTRAP, SPHK1, KCNK6, FBXO33, PCSK5,
HOXA1, HDAC2, LOXL2, ANG, GABRA2, GAS1, KL, PHF13, MME, MT1X, C1S, AKT2, EIF4E, TNNT1, MAFK, TDO2, MX2, EIF2AK2, IVNS1ABP, SALL1, ATP5ME, PDLIM4, SIK1, MED13L, CYB5B,
LAMA3, RAB31, PTHLH, CD55, CYP8B1, HAL, CBS, CDC25A, GAS6, ANGPT2, CFI, AIF1, DYNLL1, CIDEC, RYR2, GNAQ, CSRP2, IFIT2, GREB1, CD3G, ATP5PF, ABCD2, WNT5B, ARRDC4, CD200,
DNAJC9, TMEM200A, SPRY1, BCL2A1, MCMBP, TGFBI, ENPP4, RGS5, POLD1, COL4A1, GATA3, AKR1C1, AR, FGF1, MAFF, BTG3, P4HA1, IDH3A, CXCL11, FERMT2, MTUS1, TNFRSF21, MMP16, SCG2, ELF3,
PTPRR, UBTF, ETF1, PLXDC2, BNIP2, DTX4, ASRGL1, OGG1, SLC30A1, GJB1, KLF10, MCM3, KCNN4, FOXP1, PSMC4, RBBP4, GRB2, EEF2K, TMPRSS2, GALNT16, U2SURP, COL9A1, SOWAHA, MRPL40, RAB11FIP2,
MTFP1, CAPN9, RAD51, BUB1, AQP2, HTR2C, MMP12, G3BP1, KCNK2, GALNT10, COL15A1, TMEM140, MEF2D, CREBRF, CALML4, ABHD3, TENT5C, PAPOLA, HTR1A, GABBR1, PROCR, SRM, SCNN1A, PDCD4, PSAT1,
ABCC4, ALDH3A1, PRIM1, SDF2L1, CLK1, MT1E, WARS1, CLEC2D, KYNU, EPHX2, AKAP9, INPP1, AMIGO2, RGS19, CSF2RA, LRIG1, COX8BP, EHD1, WNT11, DAD1

Gene list: Brain Injuries
Link: http://ctdbase.org/detail.go?type=disease&acc=MESH:D001930
